# mitogen-activated protein kinase binding

Organism: Canis lupus familiaris
Source: Gene Ontology annotations
Aspect: molecular function
Evidence codes: IBA biological aspect of ancestor; IEA electronic annotation

Binding to a mitogen-activated protein kinase.

Genes annotated directly (1):
- PPM1D (protein phosphatase, Mg2+/Mn2+ dependent 1D): enables, IBA; IEA

Genes annotated directly: enables, IEA (14):
ABL1, ACE, CDK5RAP3, DUSP1, DUSP16, DUSP2, MAP2K7, MAPK7, MAPKAPK5, NBR1, PRKG2, PTPRJ, TNIP1, TPR

Further genes annotated to more specific terms (2):
DUSP10, PRMT1

Identifier: GO:0051019
Synonyms: MAP kinase binding; MAPK binding
Parent terms: is a protein kinase binding
Child terms with annotated genes: mitogen-activated protein kinase p38 binding (3)
